Organism: Danio rerio
Source: Alliance of Genome Resources disease annotations
Evidence codes: IEA electronic annotation

Associated genes (1):
- tmco1 (transmembrane and coiled-coil domains 1): implicated via orthology, IEA based on Tmco1 (Mmu)

Further genes annotated to more specific terms (1):
rab5if

Disease: craniofacial dysmorphism, skeletal anomalies, and mental retardation syndrome
A syndrome that is characterized by abnormal development of the brain and structures in the face and torso including facial dysmorphism, intellectual deficit costovertebral abnormalities, and delayed development of speech and movement (motor) skills.
Identifier: DOID:0081072
Synonyms: cerebro-facio-thoracic dysplasia; cerebrofaciothoracic dysplasia; CFSMR; craniofacial dysmorphism, skeletal anomalies, and impaired intellectual development syndrome; Pascual-Castroviejo syndrome; TMCO1 defect syndrome
Parent terms: is a intellectual disability; is a syndrome; is a Multiple Abnormalities
Child terms with annotated genes: craniofacial dysmorphism, skeletal anomalies, and impaired intellectual development syndrome 1 (1); craniofacial dysmorphism, skeletal anomalies, and impaired intellectual development syndrome 2 (1)
